microRNA set: RP11-446H18.3
Species: Homo sapiens
Database: miEAA, NPInter mature

microRNAs (1):
- hsa-miR-106a-3p
